microRNA set: regulation of endothelial tube morphogenesis (GO:1901509)
Species: Homo sapiens
Database: miEAA, GO Annotations indirect mature

microRNAs (118):
- hsa-let-7c-3p
- hsa-miR-1-3p
- hsa-miR-100-5p
- hsa-miR-105-5p
- hsa-miR-1181
- hsa-miR-122-5p
- hsa-miR-1226-3p
- hsa-miR-1229-3p
- hsa-miR-1231
- hsa-miR-124-3p
- hsa-miR-1264
- hsa-miR-1277-5p
- hsa-miR-1285-3p
- hsa-miR-1295b-5p
- hsa-miR-130b-5p
- hsa-miR-1468-3p
- hsa-miR-148a-3p
- hsa-miR-148b-3p
- hsa-miR-152-3p
- hsa-miR-15a-5p
- hsa-miR-186-3p
- hsa-miR-190a-3p
- hsa-miR-1912-3p
- hsa-miR-196a-3p
- hsa-miR-19a-3p
- hsa-miR-19b-3p
- hsa-miR-200c-5p
- hsa-miR-208a-5p
- hsa-miR-208b-5p
- hsa-miR-21-5p
- hsa-miR-218-5p
- hsa-miR-22-3p
- hsa-miR-223-5p
- hsa-miR-26b-5p
- hsa-miR-27b-5p
- hsa-miR-302a-5p
- hsa-miR-302b-5p
- hsa-miR-302d-5p
- hsa-miR-3065-5p
- hsa-miR-30a-3p
- hsa-miR-30d-3p
- hsa-miR-30e-3p
- hsa-miR-3120-5p
- hsa-miR-3136-5p
- hsa-miR-3187-5p
- hsa-miR-320a-3p
- hsa-miR-326
- hsa-miR-335-3p
- hsa-miR-335-5p
- hsa-miR-33a-5p
- hsa-miR-34a-5p
- hsa-miR-3609
- hsa-miR-3664-5p
- hsa-miR-367-5p
- hsa-miR-3671
- hsa-miR-3672
- hsa-miR-4276
- hsa-miR-4288
- hsa-miR-431-5p
- hsa-miR-4439
- hsa-miR-4480
- hsa-miR-4513
- hsa-miR-4517
- hsa-miR-4522
- hsa-miR-4639-5p
- hsa-miR-4753-3p
- hsa-miR-4773
- hsa-miR-486-5p
- hsa-miR-497-3p
- hsa-miR-500b-3p
- hsa-miR-5011-5p
- hsa-miR-511-3p
- hsa-miR-512-3p
- hsa-miR-512-5p
- hsa-miR-5189-5p
- hsa-miR-5195-5p
- hsa-miR-520g-3p
- hsa-miR-520h
- hsa-miR-526b-5p
- hsa-miR-548ah-5p
- hsa-miR-548aj-5p
- hsa-miR-548aw
- hsa-miR-548f-5p
- hsa-miR-548g-5p
- hsa-miR-548x-5p
- hsa-miR-550a-3p
- hsa-miR-556-5p
- hsa-miR-561-3p
- hsa-miR-577
- hsa-miR-578
- hsa-miR-589-3p
- hsa-miR-6069
- hsa-miR-607
- hsa-miR-612
- hsa-miR-632
- hsa-miR-649
- hsa-miR-6507-3p
- hsa-miR-661
- hsa-miR-6728-3p
- hsa-miR-6819-3p
- hsa-miR-6821-5p
- hsa-miR-6849-3p
- hsa-miR-6855-3p
- hsa-miR-6857-3p
- hsa-miR-6860
- hsa-miR-6864-3p
- hsa-miR-6877-3p
- hsa-miR-6882-3p
- hsa-miR-6888-3p
- hsa-miR-7-5p
- hsa-miR-7109-3p
- hsa-miR-767-5p
- hsa-miR-7853-5p
- hsa-miR-8485
- hsa-miR-873-3p
- hsa-miR-9-5p
- hsa-miR-939-3p
- hsa-miR-943
